# GOBP_POSITIVE_REGULATION_OF_TYPE_I_INTERFERON_PRODUCTION

Organism: Mus musculus
Source: MSigDB 2026.2.Mm, GO biological process

positive regulation of type I interferon production

Members (104):
Arrdc4, Banf1, Btk, Cd14, Cgas, Chuk, Clec12a, Cul3, Ddx3x, Ddx41, Dhx33, Dhx35, Dhx36, Dhx58, Dhx9, Flt3, G3bp1, Gapdh, Gapdhrt, Gapdhrt2, Garin5a, Gsk3b, Hmgb1, Hmgb2, Hsp90aa1,
Hspd1, Ifih1, Ifnar1, Ikbke, Irak1, Irf1, Irf3, Irf5, Irf7, Isg15, Kat8, Klhl22, Kpna2, Map3k7, Mavs, Mmp12, Myd88, Nmb, Nmbr, Oas1a, Oas1c, Oas1d, Oas1e, Oas1f, Oas1h,
Oas2, Oas3, Pbld1, Pbld2, Plcg2, Polr3a, Polr3b, Polr3c, Polr3d, Polr3f, Polr3g, Pqbp1, Ptpn11, Ptpn22, Rab2b, Rbx1, Rigi, Riok3, Rnf135, Setd2, Siglec1, Stat1, Steep1, Sting1, Syk,
Tab1, Tank, Tbk1, Ticam1, Ticam2, Tlr2, Tlr3, Tlr4, Tlr7, Tlr8, Tlr9, Tomm70a, Tradd, Traf3, Traf3ip3, Traf6, Trim15, Trim27, Trim28, Trim56, Trim65, Tyrobp, Uap1, Usp22, Xaf1,
Xiap, Zbtb20, Zc3hav1, Zcchc3

Exact source: GO:0032481
